Organism: Mus musculus (genes given as human orthologs)
Source: Harmonizome dataset MPO Gene-Phenotype Associations
Set type: phenotype
Association: gene-phenotype associations from phenotyping studies of knockout mice
Measurement: association by various assays depending on phenotype

Genes (276):
RUNX2, SLC40A1, SOX13, SALL1, PRRX1, ACAP3, LMBR1, CHPF, COL9A1, ESR2, MSX2, SHH, BMPR1B, IL6ST, RPL38, CLEC2D, SIK3, CHKB, SOCS2, MKS1, ANKH, FMN1, MYO10, RDH10, GDF5,
TBX3, NABP2, HOXD12, ZEB1, IBSP, XYLT1, SFN, EVC, RECK, GHRHR, COL1A1, NBR1, IFT172, GAS1, CCN3, CREB3L1, OCLN, IL10, BMP5, LIMK2, OFD1, CHST14, BAG3, NPPC, HOXD13,
TRAF6, PAPPA2, FRZB, PDS5B, TNFAIP1, CHUK, LRP4, PTH, RAI1, MXRA7, PTPN2, YIPF1, PITX1, CCN2, CYP27B1, ATN1, FBN1, ZBTB16, NSUN2, EVX2, FGFR1, NFXL1, AGPAT2, SOST, COL10A1,
MEX3C, LNPK, FGFR3, PLAGL1, LRRK1, LTBP1, MIR140, HELLS, FAM151B, SLC5A1, PHOSPHO1, PCOLCE, MAPKAPK2, FSHR, PTPRE, LMX1B, COL12A1, GSC, ESR1, GRHL3, GJA1, SLC13A1, CD44, MMP9, COL2A1,
LIFR, TBX4, TGFBR3, DMP1, FLNB, LGI4, GREM1, PTH1R, TCF7, KCTD10, CACNA1S, RYK, WNT7A, LEPR, VDR, MINDY1, HS6ST1, PRDM4, CST5, EGR2, ITGA10, ZMPSTE24, ACAN, DYM, WNT5A,
COMP, NPR3, BMPER, CPAP, GHR, CYP51A1, DLX5, TGFB2, PTPN11, IGFALS, CSF1, FAM20C, FSTL1, INPP5E, HOXA11, SP8, SP3, FGF21, SLC26A2, ALKBH1, IRAK3, RAB23, TBX5, CHST11, DLX6,
PTHLH, STAT1, P2RX7, HOXC10, AMER1, STARD10, GLI3, MATN3, MIB2, RCAN2, ASCC3, ADGRF5, SALL4, PKD1, GPR87, FREM2, SMOC1, MC3R, ALX4, ELMOD1, DRD2, GNAS, POSTN, FBN2, PRKD3,
CBFB, SMPD3, JDP2, INPP4B, MMP13, RSPO2, SC5D, PKDCC, LEP, CTSK, IFT88, PGR, IDUA, BPNT2, EBF2, GALC, THRB, INPP5D, TNFSF11, PSTPIP2, BBS5, THBS3, BLZF1, GGT1, FGF9,
KAT6B, AGL, ROR2, PRKG2, SOX11, TMEM107, CDKN1C, TWSG1, RECQL4, ACP5, DUSP3, GLCE, COL1A2, TNF, NPR2, TNFRSF11B, CNN1, ACVR1, SFRP2, TBX15, CSGALNACT1, TP63, SLC39A14, FGF18, BGN,
PHEX, HOXD11, NOS3, TPO, PIP4K2B, IRF6, OSTM1, IRS1, LRP5, WDR19, TP53, KL, PRPSAP2, PAX1, EN1, LTA, IGF2, VKORC1, ZIC2, FGF23, IHH, KLF10, MSTN, THRA, PORCN,
MMP16, KCNJ9, DNASE1L2, EVC2, MMP14, HSPG2, CHSY1, HOXD9, SPRED2, RETREG3, XIAP, GPER1, SOX9, HOXC8, HOXA13, FGF10, GALNT3, ANO6, GLI2, JAG2, NLRP3, PCSK5, FOXC1, SH3GL2, SCX,
TFAP2A

Gene set: abnormal limb long bone morphology
any structural anomaly of any of the several elongated bones of the extremities (Mammalian Phenotype Ontology, MP_0011504)
Link: http://www.informatics.jax.org/searches/Phat.cgi?id=MP:0011504
